GO term: positive regulation of heterotypic cell-cell adhesion
Species: Homo sapiens
Database: Gene Ontology annotations
Description: Any process that activates or increases the frequency, rate, or extent of heterotypic cell-cell adhesion.
Identifier: GO:0034116
Parent terms: is a positive regulation of cell-cell adhesion; is a regulation of heterotypic cell-cell adhesion
Regulates: positively regulates heterotypic cell-cell adhesion
Aspect: biological process
Evidence codes: IBA biological aspect of ancestor; IDA direct assay; IEA electronic annotation; IGI genetic interaction; IMP mutant phenotype; ISS sequence or structural similarity; NAS non-traceable author statement

Genes annotated directly (13):
- AGER (advanced glycosylation end-product specific receptor): involved in, IGI with ITGA4, VCAM1 (part of cellular response to amyloid-beta; occurs in brain microvascular endothelial cell; part of positive regulation of monocyte extravasation) PMID:11078691
- BMP7 (bone morphogenetic protein 7): involved in, IDA PMID:15100360
- CD44 (CD44 molecule (IN blood group)): involved in, IMP PMID:15100360
- CEACAM6 (CEA cell adhesion molecule 6): involved in, IMP PMID:16204051
- FGA (fibrinogen alpha chain): involved in, IDA PMID:8100742; IBA; IEA
- FGB (fibrinogen beta chain): involved in, IDA PMID:8100742
- FGG (fibrinogen gamma chain): involved in, IDA PMID:8100742; IEA
- GCNT2 (glucosaminyl (N-acetyl) transferase 2 (I blood group)): involved in, IMP PMID:21750175
- IL10 (interleukin 10): involved in, ISS
- IL1B (interleukin 1 beta): involved in, IDA PMID:15100360; NAS PMID:19281832
- LCK (LCK proto-oncogene, Src family tyrosine kinase): involved in, IMP (occurs in T cell) PMID:27400149
- SKAP1 (src kinase associated phosphoprotein 1): involved in, IDA (occurs in T cell) PMID:12652296
- TNF (tumor necrosis factor): involved in, IDA PMID:10604883; IDA PMID:20551324; IEA
